# engulfment of apoptotic cell

Organism: Gallus gallus
Source: Gene Ontology annotations
Aspect: biological process
Evidence codes: IBA biological aspect of ancestor; IEA electronic annotation

The removal of the apoptotic cell by phagocytosis, by a neighboring cell or by a phagocyte.

Genes annotated directly (1):
- XKR8 (XK related 8): involved in, IBA; IEA

Genes annotated directly: involved in, IBA (4):
MEGF10, XKR7, XKR4, XKR6

Genes annotated directly: involved in, IEA (4):
A0A8V0XYT9, RAC1, THBS1, BECN1

Identifier: GO:0043652
Synonyms: engulfment of apoptotic cell corpse; engulfment of cell corpse
Parent terms: is a phagocytosis, engulfment; part of apoptotic cell clearance
